Organism: Homo sapiens
Source: Enrichr library Jensen TISSUES (part 2 of 2)
Set type: genes or proteins expressed in a tissue or cell type
Resource: http://tissues.jensenlab.org/

Genes, continued:
MRPL22, MRPL23, MRPL24, MRPL28, MRPL3, MRPL33, MRPL37, MRPL40, MRPL41, MRPL42, MRPL45, MRPL47, MRPL48, MRPL50, MRPL52, MRPL53, MRPL57, MRPL9, MRPS10, MRPS11, MRPS15, MRPS18A, MRPS18B, MRPS23, MRPS25,
MRPS26, MRPS27, MRPS33, MRPS34, MRPS35, MRPS5, MRTFB, MSANTD3-TMEFF1, MSH5, MSL1, MSMO1, MSN, MSRB1, MSRB2, MT-ND6, MT1M, MT3, MT4, MTA1, MTARC1, MTARC2, MTCH1, MTCH2, MTDH, MTHFD1,
MTHFD2, MTHFS, MTIF2, MTIF3, MTMR2, MTMR6, MTOR, MTPN, MTREX, MTRFR, MTSS1, MTSS2, MTUS1, MTX1, MUC1, MUC13, MUC19, MUC3A, MUS81, MUTYH, MVP, MXI1, MXRA7, MXRA8, MYBL2,
MYC, MYCBP2, MYCBPAP, MYD88, MYDGF, MYG1, MYH10, MYH14, MYH7B, MYH9, MYL10, MYL12A, MYL12B, MYL6, MYL6B, MYLK, MYO10, MYO18B, MYO1B, MYO1F, MYO6, MYO7B, MYO9A, MYO9B, MYRF,
MZB1, N4BP2L2, NAA10, NAA16, NAA20, NAA38, NAA50, NAA60, NAAA, NAALADL2, NAB2, NACC1, NADK2, NAE1, NAGK, NAMPT, NAMPTP1, NANS, NAP1L1, NAP1L4, NAPA, NAPRT, NARF, NARS1, NASP,
NAT10, NAT16, NAT9, NAXD, NBEA, NBEAL1, NBL1, NBN, NBR1, NCAPD3, NCAPG2, NCBP2, NCF2, NCK2, NCKAP1, NCKAP1L, NCKIPSD, NCLN, NCOA1, NCOA3, NCOA4, NCOA7, NCOR2, NCSTN, NDE1,
NDEL1, NDFIP1, NDRG1, NDRG2, NDRG3, NDRG4, NDST1, NDUFA1, NDUFA10, NDUFA11, NDUFA12, NDUFA13, NDUFA2, NDUFA5, NDUFA7, NDUFA9, NDUFAB1, NDUFAF3, NDUFAF5, NDUFB1, NDUFB10, NDUFB11, NDUFB2, NDUFB3, NDUFB4,
NDUFB5, NDUFB6, NDUFB7, NDUFB8, NDUFB9, NDUFC1, NDUFC2, NDUFS1, NDUFS2, NDUFS3, NDUFS4, NDUFS5, NDUFS6, NDUFS7, NDUFS8, NDUFV1, NDUFV2, NEBL, NECAB1, NECAB3, NECAP2, NECTIN2, NEDD1, NEDD8, NEIL1,
NEK7, NELFB, NELFE, NES, NET1, NEU1, NEUROD1, NFAM1, NFATC4, NFE2L1, NFE2L2, NFIB, NFIC, NFIL3, NFKBIA, NFKBIZ, NFU1, NFYB, NGLY1, NGRN, NHERF1, NHP2, NIBAN1, NIFK, NIN,
NINL, NIPA2, NIPAL1, NIPSNAP1, NIPSNAP2, NISCH, NIT1, NKAP, NKIRAS2, NKTR, NKX2-2, NLGN1, NLRP1, NLRX1, NMB, NME1-NME2, NME4, NME7, NMNAT2, NMRK1, NNAT, NNMT, NOAZFP, NOB1, NOL11,
NOL3, NOL4L, NOL6, NOL7, NOL9, NOLC1, NOM1, NOMO1, NONO, NOP10, NOP2, NOP53, NOP56, NOS1AP, NOSIP, NOTCH2NLA, NOTCH3, NOTCH4, NPB, NPC2, NPDC1, NPEPL1, NPEPPS, NPHP3, NPLOC4,
NPM1, NPPA, NPR1, NPRL2, NPTX2, NPY, NQO2, NR2C2, NR2F2, NR2F6, NR3C1, NR4A2, NR5A2, NRBP2, NRDC, NRIP1, NRK, NRP1, NRSN2, NSA2, NSF, NSFL1C, NSMCE3, NSMCE4A, NSRP1,
NT5C, NT5C1B, NT5C2, NT5C3B, NTAN1, NTAQ1, NUAK1, NUBP2, NUBPL, NUCB1, NUCB2, NUCKS1, NUCLEOLIN, NUDCD1, NUDT1, NUDT12, NUDT21, NUDT3, NUDT4, NUDT9, NUF2, NUMBL, NUP210L, NUP43, NUP50,
NUP88, NUP93, NUPR1, NUTF2, NUTM2F, NXF1, NXN, NXPE1, NXPH3, NXPH4, NYAP2, OAS3, OAT, OAZ1, OAZ2, OCA2, OCIAD1, OCSTAMP, ODC1, OFD1, OGA, OGFR, OGT, OLA1, OLFM4,
OPTN, OR10G7, OR2T10, OR52K1, OR5T3, ORAI3, ORMDL2, OS9, OSBP, OSBPL8, OSTM1, OTUD4, OTUD6B, OVOL3, OXA1L, OXCT1, P2RY6, P4HA1, P4HA2, P4HB, P4HTM, PA2G4, PABPC4, PACS1, PACSIN2,
PADI1, PAFAH1B1, PAGE3, PAK1IP1, PAK3, PAK4, PALLD, PALM2AKAP2, PAM, PAM16, PAN3, PANK2, PAPOLA, PAPSS1, PAPSS2, PAQR4, PAQR6, PARK7, PARL, PARM1, PARP1, PARP10, PARP4, PARP8, PATJ,
PAX6, PAXBP1, PBLD, PBX1, PBX2, PBXIP1, PCBD1, PCBP1, PCBP2, PCBP4, PCCB, PCDH11X, PCDH12, PCDHGC4, PCF11, PCID2, PCK1, PCM1, PCMT1, PCMTD2, PCNA, PCNP, PCP4, PCSK1, PCSK1N,
PCSK2, PDAP1, PDCD10, PDCD4, PDCD5, PDCD6, PDCD6IP, PDCL2, PDCL3, PDE12, PDGFA, PDGFC, PDGFD, PDGFRA, PDGFRB, PDHB, PDIA2, PDIA3, PDIA4, PDIA5, PDIA6, PDK4, PDLIM1, PDLIM5, PDS5A,
PDSS1, PDXDC1, PDXK, PDZD9, PDZK1IP1, PEA15, PEBP1, PEF1, PEG10, PELI1, PELP1, PEMT, PEPD, PER1, PER2, PER3, PERP, PEX16, PEX5, PEX6, PFDN2, PFDN4, PFDN5, PFDN6, PFKFB3,
PFKFB4, PFKL, PFKM, PFKP, PFN1, PFN2, PGAM1, PGAM4, PGAP2, PGAP6, PGBD2, PGC, PGGHG, PGK1, PGLS, PGM1, PGM2, PGRMC1, PGRMC2, PHACTR1, PHB1, PHB2, PHC1, PHC2, PHF1,
PHF10, PHF11, PHF20, PHF3, PHF6, PHIP, PHKB, PHLDB2, PHPT1, PHYH, PHYHIP, PI4KA, PI4KB, PIANP, PIAS1, PICALM, PIGC, PIGK, PIGO, PIGP, PIGR, PIGT, PIGV, PIH1D1, PIK3C2A,
PIK3R1, PIKFYVE, PILRB, PIM1, PIM2, PIN4, PINK1, PIP, PIP4K2B, PIP4K2C, PIPOX, PISD, PITHD1, PITPNA, PITPNB, PITPNC1, PITPNM1, PIWIL4, PJA1, PJA2, PJVK, PKD2, PKHD1L1, PKIA, PKIG,
PKM, PLA2G1B, PLA2G2A, PLA2G2C, PLAAT3, PLAAT4, PLAUR, PLBD1, PLCD1, PLCD3, PLCXD1, PLD2, PLD3, PLEC, PLEK2, PLEKHA1, PLEKHA7, PLEKHB2, PLEKHG5, PLEKHG6, PLEKHH2, PLEKHJ1, PLEKHM1, PLEKHM2, PLEKHO2,
PLIN2, PLIN3, PLOD1, PLOD2, PLOD3, PLP2, PLPBP, PLPP1, PLPP3, PLPP7, PLPPR2, PLS1, PLS3, PLSCR1, PLSCR3, PLTP, PLXNA2, PLXNB2, PLXND1, PMP22, PMPCB, PNISR, PNKD, PNKP, PNLIP,
PNLIPRP1, PNMA1, PNMA2, PNN, PNO1, PNPLA6, PNPO, PNPT1, PNRC1, PNRC2, POC1B, PODXL, POFUT2, POFUT3, POGZ, POLB, POLD1, POLDIP3, POLE3, POLG, POLL, POLR1D, POLR2A, POLR2B, POLR2F,
POLR2G, POLR2H, POLR2J, POLR2K, POLR2L, POLR3E, POLR3H, POLR3K, POM121, POM121C, POMP, PON2, POP5, POTEF, POU6F2, PP2D1, PPA1, PPA2, PPCS, PPHLN1, PPIB, PPIC, PPIF, PPIG, PPIH,
PPIL3, PPIL4, PPM1A, PPM1B, PPM1G, PPM1K, PPME1, PPOX, PPP1CB, PPP1CC, PPP1R11, PPP1R13B, PPP1R14A, PPP1R15A, PPP1R1A, PPP1R3B, PPP1R3C, PPP1R7, PPP2CA, PPP2CB, PPP2R1A, PPP2R5A, PPP2R5B, PPP2R5D, PPP2R5E,
PPP3CA, PPP3CB, PPP4C, PPP4R1, PPP4R3A, PPP4R3B, PPP6C, PPP6R1, PPP6R2, PPP6R3, PPRC1, PPT1, PPT2, PPY, PRADC1, PRAF2, PRAM1, PRCC, PRCP, PRDM11, PRDM15, PRDM4, PRDX1, PRDX2, PRDX3,
PRDX4, PRDX5, PRDX6, PRELID1, PRELID3B, PREPL, PRICKLE1, PRICKLE2, PRICKLE4, PRKACA, PRKACB, PRKAG1, PRKAR1A, PRKAR2A, PRKCQ, PRKCSH, PRKD2, PRKG1, PRKRA, PRMT1, PRMT5, PRMT9, PRNP, PROM1, PROS1,
PROSER2, PRPF19, PRPF3, PRPF38A, PRPF40A, PRPF6, PRPF8, PRPS1, PRPS2, PRPSAP1, PRPSAP2, PRR12, PRR13, PRR14, PRR15L, PRRC2B, PRRC2C, PRRT3, PRRX2, PRSS1, PRSS22, PRSS23, PRSS42P, PRSS48, PRSS54,
PRTFDC1, PRUNE1, PRUNE2, PRXL2B, PSAP, PSD4, PSENEN, PSMA1, PSMA2, PSMA3, PSMA4, PSMA5, PSMA6, PSMA7, PSMB1, PSMB10, PSMB2, PSMB3, PSMB4, PSMB5, PSMB6, PSMB7, PSMC1, PSMC2, PSMC3,
PSMC4, PSMC5, PSMC6, PSMD1, PSMD10, PSMD11, PSMD12, PSMD13, PSMD14, PSMD2, PSMD3, PSMD4, PSMD5, PSMD6, PSMD7, PSMD8, PSMD9, PSME1, PSME2, PSMF1, PSMG1, PSMG2, PSTK, PTBP1, PTCHD3,
PTDSS1, PTGES3, PTGR1, PTGS2, PTK2, PTOV1, PTP4A1, PTP4A2, PTP4A3, PTPN11, PTPN13, PTPN18, PTPN3, PTPN6, PTPRA, PTPRF, PTPRK, PTPRN, PTPRN2, PTRH2, PTRHD1, PTS, PTTG1IP, PUF60, PUM1,
PUM2, PURA, PUS7, PXDC1, PYCR1, PYCR2, PYGO1, PYGO2, PYM1, QARS, QDPR, QKI, QNG1, QPCT, QRICH1, QSOX1, R3HCC1, R3HDM2, R3HDM4, RAB10, RAB11A, RAB11FIP1, RAB11FIP5, RAB13, RAB14,
RAB1A, RAB1B, RAB20, RAB21, RAB23, RAB26, RAB27A, RAB2A, RAB2B, RAB31, RAB35, RAB3B, RAB3GAP1, RAB3GAP2, RAB3IL1, RAB4A, RAB4BP, RAB5A, RAB5C, RAB6A, RAB6C, RAB7A, RAB8A, RAB9A, RABAC1,
RABGAP1, RABGAP1L, RABGGTB, RABL3, RABL6, RAC1, RACK1, RAD17, RAD21, RAD23A, RAD23B, RAD52, RAD54L, RAD9A, RAF1, RAI2, RALB, RALBP1, RALGDS, RALY, RAMP1, RAN, RANBP1, RANBP2, RANBP6,
RANBP9, RANGAP1, RAP1A, RAP1B, RAP1GAP2, RAP1GDS1, RAPGEF3, RAPGEF5, RARRES1, RARRES2, RARS2, RASA1, RASA4, RASAL3, RASEF, RASSF5, RBBP4, RBBP7, RBBP8, RBBP8NL, RBCK1, RBFOX2, RBIS, RBM10, RBM14,
RBM17, RBM22, RBM23, RBM25, RBM26, RBM3, RBM34, RBM38, RBM39, RBM42, RBM47, RBM5, RBM6, RBM7, RBM8A, RBMS1, RBMS3, RBMX2, RBMXL3, RBP1, RBP4, RBP7, RBPJ, RBPMS, RCAN1,
RCAN2, RCBTB1, RCC1L, RCHY1, RCN1, RCN2, RCOR1, RCOR2, RCSD1, RDH11, RDX, REC114, REEP3, REEP4, REEP5, REG1A, REG1B, REG3A, REG3G, RELA, RELN, REM1, REPIN1, RER1, RERE,
RERG, RETREG1, RETREG2, RETREG3, RETSAT, REV1, REXO2, RFK, RFTN1, RFTN2, RFX5, RGCC, RGS1, RGS18, RGS2, RGS22, RGS3, RGS4, RGS5, RGS6, RHBDD2, RHBDD3, RHCE, RHD, RHEB,
RHNO1, RHOA, RHOB, RHOBTB3, RHOC, RHOQ, RHOT1, RIBC1, RICTOR, RIGI, RIMBP2, RIMS1, RIN2, RING1, RIOK3, RIOX2, RIPOR1, RIPOR3, RMDN3, RNASE1, RNASEH1, RNASEK-C17orf49, RND3, RNF10, RNF103,
RNF11, RNF114, RNF115, RNF121, RNF126, RNF128, RNF13, RNF130, RNF135, RNF144A, RNF167, RNF187, RNF19B, RNF207, RNF216, RNF31, RNF4, RNF44, RNF5, RNF6, RNF7, RNH1, RNPEP, RNPEPL1, RNPS1,
RO60, ROCK1, ROGDI, ROMO1, RPA1, RPA2, RPA3, RPAIN, RPF1, RPF2, RPGR, RPH3AL, RPIA, RPL10, RPL10A, RPL11, RPL14, RPL15, RPL17-C18orf32, RPL18, RPL18A, RPL19, RPL21, RPL22, RPL23,
RPL24, RPL26L1, RPL27, RPL27A, RPL28, RPL30, RPL32, RPL34, RPL35, RPL35A, RPL36A, RPL36AL, RPL37, RPL37A, RPL38, RPL39, RPL4, RPL41, RPL5, RPL6, RPL8, RPL9, RPLP0, RPLP1, RPLP2,
RPN1, RPN2, RPP30, RPRD2, RPS10, RPS11, RPS13, RPS14, RPS15, RPS15A, RPS16, RPS17, RPS18, RPS19, RPS19BP1, RPS20, RPS21, RPS23, RPS24, RPS25, RPS26, RPS27A, RPS27L, RPS28, RPS29,
RPS3, RPS3A, RPS4X, RPS4Y1, RPS5, RPS6, RPS6KA1, RPS6KA2, RPS6KA3, RPS7, RPS8, RPS9, RPUSD3, RRAGA, RRAGC, RRAGD, RRBP1, RRM1, RRP1, RRS1, RSAD1, RSF1, RSL1D1, RSL24D1, RSPH1,
RSPH10B, RSPH10B2, RSPH4A, RSPH6A, RSPO2, RSRC2, RSRP1, RTBDN, RTCA, RTCB, RTF1, RTKN, RTL6, RTN1, RTN3, RTN4, RTRAF, RUFY1, RUFY3, RUSC1, RUSC2, RUSF1, RUVBL1, RWDD1, RXRA,
RXYLT1, RYBP, RYK, S100A10, S100A11, S100A12, S100A13, S100A14, S100A4, S100A5, S100A8, S100A9, SAA1, SACK1A, SACK1B, SACM1L, SAE1, SAFB, SAFB2, SAMD10, SAMD11, SAMD9, SAMM50, SANBR, SAP18,
SAP30BP, SAPCD1, SAR1A, SAR1B, SARAF, SARNP, SARS1, SART1, SART3, SASH3, SAT1, SATB1, SATL1, SBF2, SBNO1, SBNO2, SC5D, SCAF1, SCAF11, SCAF8, SCAMP2, SCAMP3, SCAMP5, SCAND3, SCAP,
SCARB2, SCD, SCFD1, SCG2, SCG3, SCG5, SCGB1C1, SCGB2A1, SCGN, SCLT1, SCN10A, SCN1B, SCN3B, SCNM1, SCNN1A, SCO2, SCOC, SCP2, SCPEP1, SCRN1, SCRN3, SCRT2, SCYL2, SDC2, SDC4,
SDCBP, SDF2L1, SDF4, SDHAF1, SDHAF4, SDHB, SDHC, SDHD, SDR39U1, SEC11A, SEC11C, SEC13, SEC14L1, SEC16A, SEC16B, SEC23B, SEC24A, SEC24B, SEC24C, SEC24D, SEC31A, SEC61A1, SEC61B, SEC61G, SEC62,
SEC63, SECISBP2, SECISBP2L, SEL1L, SEL1L3, SELENBP1, SELENOF, SELENOK, SELENOS, SELENOT, SELENOW, SEM1, SEMA3F, SEMA3G, SEMA4A, SEMA4B, SEMA4C, SEMA6A, SENP6, SEPHS2, SEPTIN10, SEPTIN11, SEPTIN2, SEPTIN7, SEPTIN9,
SERBP1, SERF1A, SERF1B, SERGEF, SERHL2, SERINC1, SERINC3, SERP1, SERP2, SERPINA1, SERPINA3, SERPINA4, SERPINA5, SERPINB1, SERPINB12, SERPINB6, SERPINB7, SERPINE1, SERPINE2, SERPINF1, SERPING1, SERPINI1, SERPINI2, SERTAD1, SESN1,
SET, SETD2, SETD3, SETD5, SETD7, SETD9, SETDB1, SF1, SF3A1, SF3A3, SF3B1, SF3B2, SF3B3, SF3B5, SF3B6, SFPQ, SFRP5, SFSWAP, SFT2D1, SFXN3, SFXN5, SGCE, SGIP1, SGK1, SGSM2,
SGSM3, SH2B2, SH2B3, SH2D4A, SH3BGRL, SH3BGRL2, SH3BGRL3, SH3BP4, SH3BP5, SH3GL1, SH3GL2, SH3GLB1, SH3RF2, SH3TC1, SH3YL1, SHANK2, SHARPIN, SHC1, SHC2, SHISA3, SHISA4, SHISA5, SHKBP1, SHLD2, SHMT2,
SHOC2, SHTN1, SIDT2, SIK1, SIL1, SINHCAF, SIPA1L2, SIPA1L3, SIRT2, SIRT3, SKA2, SKA3, SKIC8, SKP1, SLAMF7, SLBP, SLC10A7, SLC11A2, SLC12A7, SLC15A4, SLC17A8, SLC18A2, SLC1A4, SLC1A5, SLC20A1,
SLC22A9, SLC24A4, SLC25A1, SLC25A18, SLC25A20, SLC25A22, SLC25A3, SLC25A36, SLC25A4, SLC25A44, SLC25A47, SLC25A5, SLC25A51, SLC25A6, SLC26A7, SLC26A9, SLC28A1, SLC29A3, SLC2A1, SLC2A3, SLC30A1, SLC30A8, SLC30A9, SLC35A2, SLC35B1,
SLC35D2, SLC35E2A, SLC35E2B, SLC37A3, SLC38A10, SLC38A11, SLC38A2, SLC39A1, SLC39A11, SLC39A13, SLC39A14, SLC39A4, SLC39A6, SLC39A7, SLC39A8, SLC3A1, SLC3A2, SLC40A1, SLC43A1, SLC43A3, SLC44A3, SLC47A2, SLC49A4, SLC4A1, SLC4A1AP,
SLC4A4, SLC50A1, SLC66A2, SLC6A17, SLC6A8, SLC71A2, SLC7A1, SLC7A5, SLC7A8, SLC8B1, SLC9A7, SLCO2A1, SLCO4C1, SLCO6A1, SLF1, SLF2, SLIRP, SLK, SLPI, SLTM, SMAD1, SMAD2, SMAP2, SMARCA2, SMARCA4,
SMARCA5, SMARCAL1, SMARCC2, SMARCD1, SMARCE1, SMC1A, SMC5, SMCO4, SMDT1, SMG5, SMIM29, SMIM7, SMN1, SMPD4, SMPDL3A, SMS, SMTNL2, SMYD2, SNAP23, SNAP25, SNAP29, SNAPC5, SNAPIN, SND1, SNF8,
SNHG32, SNN, SNORC, SNRK, SNRNP200, SNRNP27, SNRNP35, SNRNP40, SNRNP48, SNRNP70, SNRPA, SNRPA1, SNRPB, SNRPB2, SNRPC, SNRPD1, SNRPD2, SNRPD3, SNRPF, SNRPG, SNTA1, SNU13, SNW1, SNX1, SNX10,
SNX17, SNX19, SNX2, SNX22, SNX25, SNX27, SNX32, SNX4, SNX5, SOCS1, SOCS2, SOCS3, SOD1, SOD2, SON, SORBS2, SORBS3, SORL1, SOS2, SOX4, SOX9, SP3, SP8, SPAG16, SPAG17,
SPAG4, SPAG7, SPAG8, SPAG9, SPANXD, SPARC, SPARCL1, SPATA16, SPATA18, SPATA20, SPATA2L, SPATA31G1, SPATA9, SPATS2L, SPCS1, SPCS2, SPDYA, SPEN, SPG11, SPG21, SPG7, SPHAR, SPIN1, SPINK1, SPINK4,
SPINT1, SPINT2, SPMIP4, SPMIP5, SPNS1, SPON2, SPOP, SPP1, SPPL2A, SPR, SPRED1, SPRY1, SPRYD3, SPTAN1, SPTBN1, SPTBN4, SPTLC1, SPTLC3, SPTSSA, SQOR, SQSTM1, SREBF2, SREK1, SRFBP1, SRGN,
SRI, SRL, SRM, SRP14, SRP19, SRP54, SRP68, SRP72, SRP9, SRPK2, SRPK3, SRPRA, SRPX, SRRD, SRRM1, SRRM2, SRRT, SRSF1, SRSF11, SRSF2, SRSF3, SRSF4, SRSF5, SRSF6, SRSF9,
SS18, SS18L1, SS18L2, SSB, SSBP1, SSBP2, SSH1, SSR1, SSR2, SSR4, SSRP1, SST, SSU72, ST13, ST14, ST3GAL5, ST6GAL1, ST8SIA6, STAB2, STAG2, STAMBP, STARD3NL, STARD7, STAT1, STAT3,
STAT5B, STAU1, STBD1, STEAP3, STEEP1, STIP1, STK26, STK32B, STK39, STK40, STMN2, STN1, STOM, STOX1, STRA13, STRAP, STT3A, STX10, STX12, STX19, STX1A, STX8, STXBP1, STXBP3, SUB1,
SUCLA2, SUCLG1, SUCLG2, SUCO, SUDS3, SUGCT, SUGP2, SUGT1, SULT1C3, SULT4A1, SUMF2, SUMO1, SUMO3, SUMO4, SUN1, SUN2, SUPT16H, SUPT5H, SUPT6H, SUPV3L1, SURF1, SUSD6, SUZ12, SV2A, SVIP,
SYBU, SYCN, SYCP3, SYF2, SYN1, SYNCRIP, SYNE2, SYNPO, SYPL1, SYT13, SYT14, SYT4, SYVN1, SZRD1, TAB2, TACC1, TACSTD2, TADA3, TAF11, TAF15, TAF1D, TAF6, TAF7, TAF9, TAFA4,
TAGLN, TAGLN3, TALDO1, TAMALIN, TANK, TAOK1, TAP1, TAPBP, TARBP1, TARDBP, TARS1, TARS2, TARS3, TASOR, TATDN1, TATDN2, TAX1BP1, TBC1D10A, TBC1D14, TBC1D2, TBC1D22B, TBC1D4, TBC1D5, TBC1D8, TBC1D8B,
TBC1D9, TBC1D9B, TBCA, TBCB, TBK1, TBKBP1, TBL1XR1, TBL2, TBX21, TCEA1, TCEAL1, TCEAL2, TCEAL3, TCEAL4, TCEAL9, TCEANC2, TCF20, TCF25, TCF4, TCF7L1, TCIRG1, TCN1, TCP1, TCTA, TCTN3,
TDP2, TDRD9, TEAD3, TECPR1, TECR, TECRL, TEDC1, TENT4A, TENT5A, TEPSIN, TERF2, TERF2IP, TERT, TES, TESC, TET2, TET3, TEX2, TEX261, TEX35, TFAP4, TFDP1, TFDP2, TFE3, TFEB,
TFF1, TFPI, TFPI2, TFPT, TFRC, TGDS, TGFBI, TGFBR2, TGFBR3, TGM2, TGM7, TGOLN2, THAP11, THAP12, THAP4, THAP7, THBS1, THOC2, THOC7, THY1, TIAL1, TICAM2, TIGD4, TIGD5, TIGD7,
TIMCC, TIMM13, TIMM17A, TIMM17B, TIMM21, TIMM22, TIMM23B, TIMM8B, TIMM9, TIMMDC1, TIMP1, TIMP2, TIMP3, TINF2, TIPE3, TIRAP, TJP1, TJP2, TK1, TK2, TKT, TLCD3B, TLE1, TLE2, TLE5,
TLK1, TLK2, TLN1, TM2D2, TM2D3, TM4SF1, TM4SF4, TM6SF2, TM9SF1, TM9SF2, TM9SF3, TM9SF4, TMA7, TMBIM6, TMC6, TMCO1, TMED1, TMED10, TMED2, TMED3, TMED5, TMED9, TMEM106C, TMEM109, TMEM115,
TMEM117, TMEM123, TMEM126B, TMEM128, TMEM130, TMEM131, TMEM134, TMEM140, TMEM147, TMEM14A, TMEM14B, TMEM150A, TMEM165, TMEM176A, TMEM176B, TMEM18, TMEM183A, TMEM184B, TMEM184C, TMEM196, TMEM203, TMEM204, TMEM208, TMEM214, TMEM222,
TMEM230, TMEM243, TMEM248, TMEM25, TMEM254, TMEM263, TMEM43, TMEM44, TMEM45A, TMEM50B, TMEM53, TMEM59, TMEM59L, TMEM63B, TMEM68, TMEM70, TMEM80, TMEM87A, TMEM92, TMEM97, TMEM9B, TMF1, TMIE, TMOD1, TMPRSS11A,
TMPRSS15, TMSB10, TMSB4X, TMSB4Y, TMT1A, TMTC1, TMTC3, TMUB1, TMX1, TMX2, TMX3, TMX4, TNFAIP3, TNFAIP8, TNFRSF10B, TNFRSF12A, TNFRSF21, TNFSF10, TNIP2, TNKS, TNKS2, TNPO1, TNPO2, TNPO3, TNRC6A,
TNS1, TNS3, TOB1, TOLLIP, TOMM20, TOMM22, TOMM34, TOMM40, TOMM7, TOMM70, TOP1, TOR1AIP1, TOR1AIP2, TOR3A, TP53BP2, TP53I11, TPD52, TPD52L1, TPD52L2, TPI1, TPM1, TPM2, TPM4, TPMT, TPP1,
TPPP3, TPR, TPRKB, TPRN, TPST2, TPT1, TRA2B, TRAF4, TRAF7, TRAK1, TRAM1, TRAPPC12, TRAPPC14, TRAPPC2, TRAPPC2L, TRAPPC3, TRAPPC4, TRAPPC8, TRIAP1, TRIB1, TRIM13, TRIM2, TRIM27, TRIM28, TRIM33,
TRIM38, TRIM44, TRIM5, TRIM51, TRIM63, TRIM7, TRIM8, TRIOBP, TRIP12, TRIP6, TRIR, TRMT11, TRMT61A, TRPT1, TRPV6, TRUB1, TSC1, TSC2, TSC22D1, TSC22D3, TSC22D4, TSEN15, TSEN34, TSG101, TSHZ2,
TSLIG2, TSLIG3A, TSN, TSNAX, TSPAN13, TSPAN3, TSPAN7, TSPAN8, TSPO, TSPYL1, TSPYL2, TSPYL4, TSPYL5, TSR3, TSSK3, TST, TTBK1, TTC14, TTC19, TTC3, TTI1, TTN, TTR, TTYH2, TUB,
TUBA1A, TUBA4A, TUBB, TUBB6, TUBG1, TUFM, TUFT1, TUSC2, TUT1, TWF1, TWF2, TXN, TXN2, TXNDC11, TXNDC15, TXNDC17, TXNIP, TXNL1, TXNL4A, TXNL4B, TXNRD1, TYK2, TYROBP, TYW5, U2AF1,
U2AF2, UAP1, UBA1, UBA2, UBA52, UBA6, UBAC1, UBAP1, UBAP2, UBAP2L, UBB, UBC, UBE2A, UBE2B, UBE2C, UBE2D2, UBE2D3, UBE2E1, UBE2E2, UBE2E3, UBE2F, UBE2G1, UBE2I, UBE2J1, UBE2L3,
UBE2L6, UBE2M, UBE2N, UBE2O, UBE2Q1, UBE2Q2, UBE2R2, UBE2V1, UBE2V2, UBE2Z, UBE3A, UBE3D, UBE4A, UBE4B, UBL3, UBL4A, UBL5, UBN1, UBP1, UBQLN1, UBQLN2, UBR1, UBR3, UBTD1, UBXN1,
UBXN11, UBXN4, UBXN6, UCHL1, UCHL3, UCMA, UCP2, UFC1, UFD1, UFM1, UFSP2, UGCG, UGDH, UGGT2, UGP2, UHMK1, ULK4, UNC119, UNC13A, UNC13B, UNC13C, UNC45A, UNC50, UNC80, UNG,
UPF3A, UPK3B, UQCC2, UQCR10, UQCR11, UQCRB, UQCRC1, UQCRC2, UQCRFS1, UQCRH, UQCRQ, URM1, UROD, UROS, USB1, USE1, USO1, USP1, USP11, USP12, USP14, USP22, USP25, USP33, USP34,
USP4, USP43, USP47, USP48, USP5, USP7, USP9X, USPL1, UTP14A, UTP14C, UTP18, UTP23, UTP6, UXT, VAMP2, VAMP3, VAMP4, VAMP8, VAPB, VAT1L, VBP1, VCAM1, VCL, VCP, VDAC1,
VDAC2, VDAC3, VEGFA, VGF, VGLL4, VIM, VIRMA, VKORC1, VLDLR, VMP1, VOPP1, VPS13C, VPS16, VPS26A, VPS26B, VPS28, VPS36, VPS37B, VPS37C, VPS39, VPS4A, VPS4B, VPS51, VPS52, VPS72,
VTI1A, VTI1B, VWA1, VWA5A, VWF, WAC, WARS1, WASF2, WASHC2A, WASHC3, WASHC4, WBP11, WBP2, WDFY1, WDR1, WDR13, WDR17, WDR26, WDR45, WDR45B, WDR55, WDR6, WDR73, WDR77, WDR82,
WDR83, WDR83OS, WFS1, WIPF1, WIPF2, WIPI2, WLS, WNK2, WNK4, WNT10B, WNT3A, WNT4, WSB1, WSB2, WTAP, WWC1, WWP1, WWP2, XAGE2, XBP1, XKR8, XPC, XPNPEP1, XPNPEP3, XPO1,
XPO5, XPO6, XPO7, XPOT, XRCC1, XRCC5, XRCC6, YARS1, YBX1, YBX3, YEATS2, YEATS4, YES1, YIPF1, YIPF2, YIPF3, YIPF6, YJU2B, YLPM1, YME1L1, YPEL1, YPEL5, YS003, YTHDC1, YTHDF1,
YTHDF2, YWHAB, YWHAE, YWHAH, YWHAQ, YWHAZ, YY1, YY1AP1, ZBED1, ZBED10P, ZBED5, ZBTB16, ZBTB18, ZBTB20, ZBTB22, ZBTB4, ZBTB44, ZBTB9, ZC3H11A, ZC3H15, ZC3H4, ZC3H6, ZC3H7A, ZC3H7B, ZCCHC24,
ZCCHC9, ZCRB1, ZDBF2, ZDHHC11, ZDHHC19, ZDHHC5, ZDHHC6, ZDHHC7, ZDHHC8, ZFAND1, ZFAND2B, ZFAND3, ZFAND4, ZFAND5, ZFAND6, ZFC3H1, ZFP36, ZFP36L1, ZFP36L2, ZFP69, ZFR, ZFYVE16, ZGRF1, ZIC2, ZIM3,
ZKSCAN1, ZMAT2, ZMIZ1, ZMIZ2, ZMPSTE24, ZMYM2, ZMYM3, ZMYM6, ZMYND11, ZMYND8, ZNF146, ZNF148, ZNF181, ZNF189, ZNF207, ZNF212, ZNF219, ZNF22, ZNF230, ZNF236, ZNF24, ZNF28, ZNF292, ZNF30, ZNF300,
ZNF32, ZNF326, ZNF331, ZNF337, ZNF354C, ZNF384, ZNF385A, ZNF385B, ZNF395, ZNF410, ZNF419, ZNF428, ZNF444, ZNF451, ZNF462, ZNF485, ZNF503, ZNF511, ZNF521, ZNF526, ZNF546, ZNF547, ZNF554, ZNF562, ZNF563,
ZNF565, ZNF574, ZNF579, ZNF581, ZNF594, ZNF595, ZNF605, ZNF607, ZNF609, ZNF624, ZNF629, ZNF641, ZNF669, ZNF670, ZNF680, ZNF687, ZNF692, ZNF7, ZNF704, ZNF706, ZNF721, ZNF75A, ZNF75D, ZNF76, ZNF768,
ZNF786, ZNF791, ZNF813, ZNF816, ZNF823, ZNF83, ZNF91, ZNFX1, ZNG1F, ZNHIT1, ZNHIT3, ZNRF2, ZNRF4, ZRANB1, ZRANB2, ZSCAN18, ZSCAN22, ZSCAN29, ZSWIM5, ZUP1, ZYG11A, ZYX

Gene set: Pancreatic_islet
